# PMC9910798-pcbi.1010847.s002.xlsx-TableM CAU-NAC-PUT-CR-Region Specific LRRK2 Interactomes By Co-Expression Treshold 0 7 LRRK2

Organism: Homo sapiens
Source: Enrichr library Rummagene kinases
Set type: gene sets mined from supplementary tables of open-access papers
Resource: https://rummagene.com/

Genes (131):
- CAMK1D (calcium/calmodulin dependent protein kinase ID)
- YWHAG (tyrosine 3-monooxygenase/tryptophan 5-monooxygenase activation protein gamma)
- LIMA1 (LIM domain and actin binding 1)
- SCFD1 (sec1 family domain containing 1)
- ZFAND5 (zinc finger AN1-type containing 5)
- SPATS2 (spermatogenesis associated serine rich 2)
- MSH2 (mutS homolog 2)
- CSNK1A1 (casein kinase 1 alpha 1)
- STN1 (STN1 subunit of CST complex)
- LDHA (lactate dehydrogenase A)
- CKAP5 (cytoskeleton associated protein 5)
- SF3B3 (splicing factor 3b subunit 3)
- CSE1L (chromosome segregation 1 like)
- ABCE1 (ATP binding cassette subfamily E member 1)
- FANCM (FA complementation group M)
- MAP2K4 (mitogen-activated protein kinase kinase 4)
- SEC16A (SEC16 homolog A, endoplasmic reticulum export factor)
- MAPT (microtubule associated protein tau)
- AFF4 (ALF transcription elongation factor 4)
- MAP1B (microtubule associated protein 1B)
- ZRANB2 (zinc finger RANBP2-type containing 2)
- HSPA9 (heat shock protein family A (Hsp70) member 9)
- MLLT3 (MLLT3 super elongation complex subunit)
- RAD51AP1 (RAD51 associated protein 1)
- RPAP3 (RNA polymerase II associated protein 3)
- ACLY (ATP citrate lyase)
- RAB11FIP2 (RAB11 family interacting protein 2)
- ATP2A2 (ATPase sarcoplasmic/endoplasmic reticulum Ca2+ transporting 2)
- TPM1 (tropomyosin 1)
- DIS3 (DIS3 exosome endoribonuclease and 3'-5' exoribonuclease)
- NDUFAF7 (NADH:ubiquinone oxidoreductase complex assembly factor 7)
- RAB5B (RAB5B, member RAS oncogene family)
- PTCD3 (pentatricopeptide repeat domain 3)
- ARPC2 (actin related protein 2/3 complex subunit 2)
- DNM1L (dynamin 1L)
- PSMD11 (proteasome 26S subunit, non-ATPase 11)
- MFN2 (mitofusin 2)
- PSMC6 (proteasome 26S subunit, ATPase 6)
- TPM3 (tropomyosin 3)
- ACTR3 (actin related protein 3)
- PSMD2 (proteasome 26S subunit ubiquitin receptor, non-ATPase 2)
- TTC27 (tetratricopeptide repeat domain 27)
- KIF2A (kinesin family member 2A)
- DAPK1 (death associated protein kinase 1)
- GOLGA2 (golgin A2)
- YWHAQ (tyrosine 3-monooxygenase/tryptophan 5-monooxygenase activation protein theta)
- AKAP8 (A-kinase anchoring protein 8)
- LARP4 (La ribonucleoprotein 4)
- CDC42EP3 (CDC42 effector protein 3)
- LRRK2 (leucine rich repeat kinase 2)
- PSMD6 (proteasome 26S subunit, non-ATPase 6)
- MMS19 (MMS19 cytosolic iron-sulfur assembly component)
- EPRS1 (glutamyl-prolyl-tRNA synthetase 1)
- CLTC (clathrin heavy chain)
- PPP2R2A (protein phosphatase 2 regulatory subunit Balpha)
- STK24 (serine/threonine kinase 24)
- CBX3 (chromobox 3)
- RIF1 (replication timing regulatory factor 1)
- PPP1R12A (protein phosphatase 1 regulatory subunit 12A)
- DYNC1H1 (dynein cytoplasmic 1 heavy chain 1)
- ARHGEF7 (Rho guanine nucleotide exchange factor 7)
- NPM1 (nucleophosmin 1)
- CALM1 (calmodulin 1)
- RAB7A (RAB7A, member RAS oncogene family)
- CFAP20 (cilia and flagella associated protein 20)
- SNCA (synuclein alpha)
- GTF2I (general transcription factor IIi)
- ATRX (ATRX chromatin remodeler)
- ARPC5 (actin related protein 2/3 complex subunit 5)
- MPC2 (mitochondrial pyruvate carrier 2)
- RANBP2 (RAN binding protein 2)
- DIDO1 (death inducer-obliterator 1)
- TNPO1 (transportin 1)
- NKRF (NFKB repressing factor)
- TPR (translocated promoter region, nuclear basket protein)
- DDX5 (DEAD-box helicase 5)
- OPA1 (OPA1 mitochondrial dynamin like GTPase)
- VDAC1 (voltage dependent anion channel 1)
- CAPZA2 (capping actin protein of muscle Z-line subunit alpha 2)
- GSK3B (glycogen synthase kinase 3 beta)
- PRDX3 (peroxiredoxin 3)
- YWHAB (tyrosine 3-monooxygenase/tryptophan 5-monooxygenase activation protein beta)
- MDN1 (midasin AAA ATPase 1)
- PPP1R8 (protein phosphatase 1 regulatory subunit 8)
- SLC25A4 (solute carrier family 25 member 4)
- SPTLC1 (serine palmitoyltransferase long chain base subunit 1)
- LGALS8 (galectin 8)
- COPG2 (coat protein complex I subunit gamma 2)
- NTPCR (nucleoside-triphosphatase, cancer-related)
- AGO2 (argonaute RISC catalytic component 2)
- RAB11A (RAB11A, member RAS oncogene family)
- AP2M1 (adaptor related protein complex 2 subunit mu 1)
- RAB10 (RAB10, member RAS oncogene family)
- SFXN1 (sideroflexin 1)
- ITCH (itchy E3 ubiquitin protein ligase)
- NUP133 (nucleoporin 133)
- RAB5A (RAB5A, member RAS oncogene family)
- CMAS (cytidine monophosphate N-acetylneuraminic acid synthetase)
- MPRIP (myosin phosphatase Rho interacting protein)
- PRKDC (protein kinase, DNA-activated, catalytic subunit)
- SRPK1 (SRSF protein kinase 1)
- CALM2 (calmodulin 2)
- AFG3L2 (AFG3 like matrix AAA peptidase subunit 2)
- CCDC43 (coiled-coil domain containing 43)
- PSME3IP1 (proteasome activator subunit 3 interacting protein 1)
- BAG5 (BAG cochaperone 5)
- YWHAZ (tyrosine 3-monooxygenase/tryptophan 5-monooxygenase activation protein zeta)
- CDC42 (cell division cycle 42)
- NUCLEOLIN (nucleolin multifunctional protein)
- ACTR2 (actin related protein 2)
- TBC1D22B (TBC1 domain family member 22B)
- AIFM1 (apoptosis inducing factor mitochondria associated 1)
- ATP5F1A (ATP synthase F1 subunit alpha)
- RBM39 (RNA binding motif protein 39)
- HELLS (helicase, lymphoid specific)
- TAOK3 (TAO kinase 3)
- HACD3 (3-hydroxyacyl-CoA dehydratase 3)
- RBBP7 (RB binding protein 7, chromatin remodeling factor)
- YWHAH (tyrosine 3-monooxygenase/tryptophan 5-monooxygenase activation protein eta)
- MYL12A (myosin light chain 12A)
- HERC2 (HECT and RLD domain containing E3 ubiquitin protein ligase 2)
- SF3B1 (splicing factor 3b subunit 1)
- RAB1A (RAB1A, member RAS oncogene family)
- MYL12B (myosin light chain 12B)
- TMOD3 (tropomodulin 3)
- NUP107 (nucleoporin 107)
- LATS1 (large tumor suppressor kinase 1)
- KPNB1 (karyopherin subunit beta 1)
- TRAP1 (TNF receptor associated protein 1)
- PIK3R1 (phosphoinositide-3-kinase regulatory subunit 1)
- PHF20L1 (PHD finger protein 20 like 1)

Study: PMC9910798
